Organism: Mus musculus
Source: Alliance of Genome Resources disease annotations
Evidence codes: IEA electronic annotation

Associated genes (3):
- Gm7324 (predicted gene 7324): implicated via orthology, IEA based on RBMX (Hsa)
- Rbmx (RNA binding motif protein, X chromosome): implicated via orthology, IEA based on RBMX (Hsa)
- Rbmxl1 (RNA binding motif protein, X-linked like-1): implicated via orthology, IEA based on RBMX (Hsa)

Disease: syndromic X-linked intellectual disability Shashi type
A syndromic X-linked intellectual disability characterized by moderate intellectual deficit, obesity, macroorchidism and a characteristic facies that has material basis in mutation in the RBMX gene on chromosome Xq26.
Identifier: DOID:0060826
Synonyms: MRXS11; MRXSSH; orofaciodigital syndrome, Shashi type; Shashi type of X-linked syndromic intellectual developmental disorder; Shashi X-linked mental retardation syndrome; SMRXS
Parent terms: is a syndromic X-linked intellectual disability
